Organism: Homo sapiens
Source: MSigDB 2026.2.Hs, Human Phenotype Ontology

Members (10):
- AMOTL1 (angiomotin like 1)
- KLHL20 (kelch like family member 20)
- ZSWIM6 (zinc finger SWIM-type containing 6)
- CBS (cystathionine beta-synthase)
- EPHB4 (EPH receptor B4)
- MSX2 (msh homeobox 2)
- GNAI3 (G protein subunit alpha i3)
- EDN1 (endothelin 1)
- PLCB4 (phospholipase C beta 4)
- ALX4 (ALX homeobox 4)

Gene list: HP_ABNORMAL_CEREBRAL_VEIN_MORPHOLOGY
Abnormal cerebral vein morphology. An anomaly of cerebral veins. [https://orcid.org/0000-0002-0736-9199]
Exact source: HP:0012480
